# nucleoside phosphate biosynthetic process

Organism: Drosophila melanogaster
Source: Gene Ontology annotations
Aspect: biological process
Evidence codes: IDA direct assay

The chemical reactions and pathways resulting in the formation of a nucleoside phosphate.

Genes annotated directly (1):
- dnk (deoxyribonucleoside kinase): involved in, IDA PMID:19285960; IDA PMID:34768989

Further genes annotated to more specific terms (172):
r, Pdhb, ATPCL, ACC, muc, Ac13E, nmdyn-D7, Ts, r-l, CG15771, Gfat2, Acsx3, Naam, CG6178, CG16758, CG8834, CG7024, Nadk1b, ACXC, Datp, mt:ATPase8, CG6951, Ac78C, CG5568, Pmm2,
CG17999, blw, Gyc89Db, SdhCL, ATPsynCF6L, CG15458, CG33791, ATPsyndelta, Ctps, Ogdh, Acsx1R, Adk1, Dhod, Gycalpha99B, NANS, CG17300, Prps, Acsl, CG43373, CG9993, CG32301, CG13474, SdhAL, CG31183, SdhD,
CG9541, Gyc76C, Prat2, sgl, ATPsyngamma, ATPsynC, Flad1, Targ, Gmer, Gyc88E, CG9547, Acsx4, CG32305, Papss, Ppcdc, Galt, Acsx1L, ATPsynE, Uxs, Acat1, ATPsynF, Rift, CG18586, Gnpnat, ACXE,
Adsl, DIP2, Gart, ATPsynB, ATPsynbeta, l(2)k01209, ATPsynGL, Acsx2, sun, Dld, Gyc32E, Flad2, Gale, Pdp, AcCoAS, CG11089, Pfas, ATPsynCF6, nmdyn-D6, CG4830, ACXB, CG4563, AMPdeam, CG5828, cn,
CG34357, Oscillin, Adk3, bur, Mpi, nst, mmy, Cmpk, Nadk2, Ack, Neb-cGP, CG42637, Nmnat, Adk2, CG2246, Gmd, Hex-A, Gmppa, ATPsynepsilonL, Ac76E, ATPsynD, Ppat-Dpck, rut, Gfat1, CG18128,
Prat, ACXA, CG11811, Aprt, Adss, mt:ATPase6, Ac3, Ak2, Rfk, UGP, dUTPase, Nadk1a, CG3788, CG5214, Dpck, Uck, Ppcs, CG33958, Gmppb, SdhBL, CG12016, knon, CG10738, ras, Nadsyn,
Gyc89Da, Ak3, CG3216, CG5757, CG15459, CG3626, pdgy, Naprt, awd, fbl, Csas, ATPsynbetaL, ATPsynO, ACXD, Gycbeta100B, Pdha, Nagk, Pdk, ATPsynG, su(r), Paics, Galk

Identifier: GO:1901293
Synonyms: nucleoside phosphate anabolism; nucleoside phosphate biosynthesis; nucleoside phosphate formation; nucleoside phosphate synthesis
Parent terms: is a nucleoside phosphate metabolic process; is a nucleobase-containing compound biosynthetic process; is a organophosphate biosynthetic process
Child terms with annotated genes: nucleoside monophosphate biosynthetic process (31); nucleoside diphosphate biosynthetic process (6); purine nucleoside triphosphate biosynthetic process (33); pyrimidine nucleoside triphosphate biosynthetic process (9); nucleotide biosynthetic process (111); ribonucleoside triphosphate biosynthetic process (37); nucleotide-sugar biosynthetic process (23); coenzyme A biosynthetic process (6); nucleoside bisphosphate biosynthetic process (1); acyl-CoA biosynthetic process (33)
